Organism: Homo sapiens
Source: Enrichr library PFOCR Pathways 2023
Set type: genes read from a pathway figure of a published paper
Resource: https://pfocr.wikipathways.org/

Genes (10):
- BID (BH3 interacting domain death agonist)
- MMP9 (matrix metallopeptidase 9)
- MTOR (mechanistic target of rapamycin kinase)
- ELK1 (ETS transcription factor ELK1)
- BAX (BCL2 associated X, apoptosis regulator)
- CDK2 (cyclin dependent kinase 2)
- STAT3 (signal transducer and activator of transcription 3)
- BCL2 (BCL2 apoptosis regulator)
- MMP2 (matrix metallopeptidase 2)
- KRAS (KRas proto-oncogene, GTPase)

Gene set: PMC7098175 F5
Study: PMC7098175
